Transcription factor: ZNF620 (zinc finger protein 620)
Species: Homo sapiens
Database: ChEA3 tissue library, pancreas
Content: genes co-expressed with the factor in samples of this tissue

Co-expressed genes (300):
RP11-382D8.5, ZNF345, CCDC38, SPATA7, WNT9B, ZNF557, SMIM8, RFTN1P1, RP11-111M22.2, ARSG, MINAR2, ZNF669, ABCG5, RPL7AP60, ZBTB3, GVQW1, RP11-566K19.12, MSANTD1, C17orf75, PMCHL1, RP5-961K14.2, ADAM5, RP11-805L22.2, BLZF2P, ZFR2,
DAND5, FTLP6, LRTOMT, RP13-130D24.1, STMND1, DUXAP7, NDUFA9, MTND1P10, CTC-539A10.7, RP11-231P20.6, RP11-176H8.1, ZNF835, ZNF563, TASP1, POTEH, RP11-209M4.1, OR7D2, TMEM78, RP11-34P1.1, ELOCP22, NPAP1P2, AC008850.3, TRNAU1AP, CGRRF1, RNASE4,
CYP1A2, CYP20A1, LRRC2, RP11-124D2.7, RP11-77H9.1, IFT22, SGK3, BNIP3P28, MGAT4EP, LRRD1, CTD-2651B20.5, AL049794.1, RP11-391J13.1, ZNF527, RPL35AP33, ZNF548, SPRYD4, CALCB, FDPSP3, ZNF382, RSPH10B, ZNF583, ABHD1, CRX, HOATZ,
ZNF7, SPANXN1, PCDHA9, ETFBKMT, COX18, ZNF250, STKLD1, TAS2R4, OGFOD1P1, INGX, RP11-167N24.3, ZNF716, NDUFAF4P1, SCGB2A2, NANOGNB, C1orf167, AGXT, DOCK8-AS1, RP11-216N14.7, KRT18P15, RAD17P2, SLC7A13, PRAMEF19, BSCL2, MTCO1P25,
CA6, ZFP14, ANGPTL5, AC010150.1, RP11-235P11.1, NLRP13, PLA2G2C, ZNF566, RP1-217P22.2, RP11-236P24.1, ZNF101P1, TMEM266, TCF23, H4C1, AC016894.1, R3HDM2P2, C5orf63, IL3, ASMT, FRG2DP, RP11-63A23.2, DDX25, ZNF660, FOXI3, MRPS17P1,
ASZ1, SFXN2, SPATA21, ASB18, PRXL2C, CEACAM22P, IDO2, SHC1P2, SLC19A4P, RP11-1016B18.1, ARMCX1, DLEU1, ZNF19, C2orf92, ACTG1P9, RP11-270M14.1, AP000925.2, RP11-423E7.1, DIABLO, INSM2, CTD-2521M24.4, PRDM14, GUSBP3, RP11-844G16.1, NANOG,
GAPDHP42, RPL23AP63, RP3-354N19.3, OAZ2, CTBP2P2, SNTN, SGCZ, RP11-126M14.1, YTHDF2P1, PACRG, METTL21C, SLC25A51, FBXW10, NDUFAF4P4, ZNF490, YWHAQP5, PCDH11Y, ZFP82, TRMT10B, RP11-286N22.8, MGAT4D, LRRC57, OR1K1, PDCD6IPP2, CLEC3A,
AP006285.1, AP006285.2, CTA-242H14.1, NMNAT1, HNRNPA1P40, PIWIL3, RP11-586D19.1, CYP46A1, ZNF419, MMAB, OR51E2, FGGY, LRRC49, POU5F1P5, RP11-4M23.4, RPL22P19, ZNF556, MTND5P7, SLC9B1P4, RPL21P10, SETP10, RP11-39E3.5, TSPAN10, NUTF2P4, OR2U1P,
SLC9B1P2, RP11-758G22.2, LRRC72, RP11-515C16.1, AC116050.1, FAM153CP, AC111200.2, RP4-562J12.1, MS4A5, HMGB1P32, RP4-799G3.2, FRG2HP, AC009518.3, RP11-483E23.3, MTND4P7, ARL2BPP10, TOGARAM1, SPANXD, SUB1P2, XXBAC-B476C20.10, AC009518.2, CTC-281M20.3, ZNF283, FRG1KP, RP11-670E13.3,
RP13-213K19.1, CRYGC, POTEB2, IFT38, HMGN1P10, RP11-344N17.9, RP5-1052I5.2, RP11-449I17.9, ATP5MKP1, HNRNPA1P19, ETNPPL, TMEM116, RPL35AP31, LRRC10, RPP14, RP11-488L18.6, P2RX5-TAX1BP3, OLA1P2, RP11-9M16.3, FAM209A, MORN3, CFAP107, SPANXN5, TTLL9, RP11-55K22.2,
ERICH6B, RP11-18B3.2, RP11-99A14.1, RP13-638C3.6, ZIK1P1, TEX30, SETD6, ZNF90P3, H4C14, RP11-290L7.5, ARHGAP42P5, RSPH10B2, ZNF773, CTD-2554C21.2, RP11-378J18.6, RP11-271C24.3, MTCO3P9, ZNF665, PIGH, SMIM12, RNF222, RP11-114G11.3, ZNF791, RP11-366M4.15, AC110926.4,
RBM11, MAGEB10, CROCCP4, TATDN3, ZPBP, LRRC43, PSMD9, HYKK, ADIPOQ, FSD2, UBA52P5, PPHLN1, PINLYP, TVP23C, ZNF713, OLAH, DIS3L, RP11-333E13.4, TMEM192, ZBTB8A, AP4S1, RAX2, TMEM247, RP11-153I24.5, HMGB3P11
